# FAD-dependent H3K4me/H3K4me3 demethylase activity

Organism: Caenorhabditis elegans
Source: Gene Ontology annotations
Aspect: molecular function
Evidence codes: IBA biological aspect of ancestor; IEA electronic annotation; IGI genetic interaction; IMP mutant phenotype

Catalysis of the removal of a methyl group from a di- or a monomethyl-lysine residue at position 4 of the histone H3 protein. This is a flavin adenine dinucleotide (FAD)-dependent amine oxidation reaction.

Genes annotated directly (3):
- amx-1 (Lysine-specific histone demethylase 1B homolog): enables, IGI with spr-5 PMID:19379696; IEA
- lsd-1 (Lysine-specific histone demethylase): enables, IEA; IBA
- spr-5 (Lysine-specific histone demethylase 1): enables, IGI with amx-1 PMID:19379696; IMP PMID:19379696; IEA; IBA

Identifier: GO:0140682
Synonyms: histone H3-di/monomethyl-lysine-4 FAD-dependent demethylase activity
Parent terms: is a oxidoreductase activity, acting on paired donors, with incorporation or reduction of molecular oxygen; is a histone H3K4 demethylase activity
